Organism: Homo sapiens
Source: Harmonizome dataset ENCODE Transcription Factor Binding Site Profiles (part 1 of 3)
Set type: transcription factor binding site profile
Association: gene-transcription factor binding site profile associations by binding of transcription factor near transcription start site of gene in cell line
Measurement: transcription factor DNA-binding by ChIP-seq

Genes (8197):
A1CF, AAAS, AAK1, AAMDC, AAMP, AANAT, AAR2, AARS1, AASDH, AASDHPPT, AASS, AATF, ABAT, ABCA1, ABCA11P, ABCA5, ABCA7, ABCB10, ABCB4, ABCB6, ABCC10, ABCC2, ABCC3, ABCD1, ABCD3,
ABCD4, ABCE1, ABCF3, ABHD1, ABHD10, ABHD11, ABHD13, ABHD14A, ABHD14A-ACY1, ABHD14B, ABHD17B, ABHD18, ABHD3, ABHD4, ABHD8, ABI1, ABITRAM, ABL1, ABRAXAS1, ABRAXAS2, ABT1, ABTB2, ACAA1, ACAA2, ACACA,
ACAD10, ACADM, ACADSB, ACADVL, ACAP3, ACAT1, ACAT2, ACBD3, ACBD5, ACBD6, ACIN1, ACO1, ACO2, ACOT1, ACOT13, ACOT2, ACOT9, ACOX1, ACOX3, ACP1, ACP2, ACP4, ACSL1, ACSL3, ACSL4,
ACSM1, ACSM3, ACSM5, ACSS3, ACTA1, ACTB, ACTL10, ACTL7B, ACTMAP, ACTN1, ACTN3, ACTN4, ACTR1A, ACTR1B, ACTR2, ACTR3, ACTR3B, ACTR3C, ACTR8, ACVR1B, ACVR2B, ACY1, ACYP1, ACYP2, ADAM10,
ADAM17, ADAM1A, ADAM32, ADAM9, ADAP1, ADAR, ADARB1, ADAT1, ADAT2, ADCK1, ADCK5, ADCY10, ADD1, ADD3, ADGRA3, ADGRF3, ADGRG3, ADGRG6, ADH5, ADHFE1, ADI1, ADIG, ADIPOR1, ADIPOR2, ADK,
ADM, ADM5, ADNP, ADNP2, ADPGK, ADPRHL1, ADPRM, ADPRS, ADRM1, ADSL, ADSS1, ADSS2, AEBP2, AEN, AFF1, AFF4, AFG1L, AFG2B, AFG3L2, AFMID, AGA, AGAP2, AGBL2, AGBL3, AGBL5,
AGER, AGFG2, AGGF1, AGMAT, AGO3, AGPAT1, AGPAT3, AGT, AHCTF1, AHCYL1, AHI1, AHI1-DT, AHNAK, AHR, AHSA1, AHSA2P, AIDA, AIFM1, AIFM2, AIG1, AIMP1, AIMP2, AJM1, AK1, AK3,
AKAP1, AKAP10, AKAP13, AKAP17A, AKAP8, AKAP8L, AKAP9, AKIRIN1, AKIRIN2, AKNA, AKR1A1, AKR1C1, AKR7A2, AKR7A2P1, AKT1, AKT1S1, AKT2, AKTIP, ALAS1, ALB, ALCAM, ALDH16A1, ALDH1B1, ALDH2, ALDH3A2,
ALDH3B1, ALDH4A1, ALDH5A1, ALDH6A1, ALDOC, ALG1, ALG11, ALG13, ALG2, ALG3, ALG5, ALG6, ALG8, ALKBH1, ALKBH4, ALKBH5, ALKBH6, ALKBH7, ALLC, ALYREF, AMACR, AMBP, AMD1, AMDHD2, AMER1,
AMH, AMIGO3, AMN, AMN1, AMPD2, AMY2B, AMZ2, ANAPC1, ANAPC10, ANAPC11, ANAPC13, ANAPC15, ANAPC16, ANAPC2, ANAPC4, ANAPC5, ANAPC7, ANG, ANGEL1, ANGEL2, ANGPTL1, ANGPTL3, ANGPTL4, ANGPTL8, ANKAR,
ANKHD1, ANKHD1-EIF4EBP3, ANKIB1, ANKLE1, ANKMY1, ANKMY2, ANKRA2, ANKRD1, ANKRD10, ANKRD11, ANKRD12, ANKRD13C, ANKRD13C-DT, ANKRD13D, ANKRD16, ANKRD17, ANKRD23, ANKRD26, ANKRD34A, ANKRD37, ANKRD39, ANKRD46, ANKRD49, ANKRD50, ANKRD54,
ANKRD9, ANKS1A, ANKS3, ANKS4B, ANKZF1, ANLN, ANO6, ANP32A, ANP32A-IT1, ANP32B, ANP32E, ANTKMT, ANXA11, ANXA4, ANXA5, ANXA7, AOC2, AOPEP, AOX1, AP1AR, AP1G1, AP1M1, AP2A1, AP2M1, AP2S1,
AP3B1, AP3D1, AP3M1, AP3S1, AP3S2, AP4B1, AP4E1, AP4M1, AP4S1, AP5M1, AP5S1, AP5Z1, APAF1, APBA3, APC2, APEH, APEX1, APEX2, API5, APIP, APLP2, APMAP, APOA2, APOA5, APOC1,
APOC1P1, APOC2, APOC3, APOE, APOL1, APOLD1, APOM, APP, APPBP2, APRG1, APRT, APTX, AQP11, AQR, ARAF, ARAP1, ARCN1, AREL1, ARF1, ARF4, ARF6, ARFGAP1, ARFGAP2, ARFGAP3, ARFGEF2,
ARFIP1, ARFIP2, ARFRP1, ARG2, ARGLU1, ARHGAP1, ARHGAP12, ARHGAP17, ARHGAP19, ARHGAP19-SLIT1, ARHGAP21, ARHGAP26, ARHGAP27, ARHGAP4, ARHGAP5, ARHGAP5-AS1, ARHGAP8, ARHGDIA, ARHGEF11, ARHGEF12, ARHGEF16, ARHGEF17, ARHGEF28, ARHGEF39, ARID1A,
ARID1B, ARID2, ARID3A, ARID4A, ARID4B, ARIH1, ARL1, ARL13B, ARL14EP, ARL15, ARL2BP, ARL3, ARL4A, ARL4D, ARL5A, ARL5B, ARL6IP1, ARL6IP4, ARL6IP6, ARL8B, ARL9, ARMC1, ARMC10, ARMC5, ARMC6,
ARMCX3, ARMCX5, ARMCX5-GPRASP2, ARMH1, ARMH3, ARNT, ARPC1A, ARPC1B, ARPC2, ARPC3, ARPC4, ARPC4-TTLL3, ARPC5, ARPC5L, ARPP19, ARRB2, ARRDC1, ARRDC1-AS1, ARRDC3, ARSB, ARSD, ARSK, ARTN, AS3MT, ASAH1,
ASAH2B, ASB1, ASB16, ASB16-AS1, ASB3, ASB6, ASB7, ASCC1, ASCC2, ASCC3, ASF1A, ASF1B, ASGR1, ASGR2, ASH1L, ASH2L, ASIP, ASL, ASMT, ASMTL-AS1, ASNS, ASNSD1, ASPDH, ASPH, ASPHD1,
ASPSCR1, ASS1, ASXL2, ATAD1, ATAD2, ATAD2B, ATAD3A, ATAD3B, ATE1, ATF1, ATF2, ATF4, ATF5, ATF6, ATF7IP2, ATG10, ATG101, ATG12, ATG13, ATG16L1, ATG16L2, ATG2A, ATG3, ATG4A, ATG4B,
ATG4C, ATG4D, ATG5, ATG7, ATG9A, ATIC, ATL2, ATM, ATN1, ATOSA, ATOX1, ATP11A, ATP13A1, ATP1A1, ATP1A1-AS1, ATP1B3, ATP23, ATP2A1, ATP2A2, ATP2B4, ATP5F1B, ATP5F1C, ATP5F1E, ATP5IF1, ATP5MC1,
ATP5MC2, ATP5MC3, ATP5ME, ATP5MF, ATP5MF-PTCD1, ATP5MG, ATP5MGL, ATP5MJ, ATP5MK, ATP5PD, ATP5PF, ATP5PO, ATP6V0A1, ATP6V0A2, ATP6V0B, ATP6V0C, ATP6V0D1, ATP6V0E1, ATP6V0E2, ATP6V1A, ATP6V1B2, ATP6V1C1, ATP6V1D, ATP6V1E1, ATP6V1F,
ATP6V1G1, ATP7A, ATP7B, ATP8B3, ATPAF1, ATPSCKMT, ATR, ATRAID, ATRIP, ATRN, ATXN1, ATXN1L, ATXN2, ATXN2L, ATXN7L1, ATXN7L3, ATXN7L3B, AUP1, AURKA, AURKAIP1, AURKB, AVEN, AVIL, AVL9, AVPI1,
AXIN2, AZGP1, AZI2, AZIN1, B2M, B3GALNT2, B3GALT4, B3GALT6, B3GAT3, B3GNT2, B3GNT4, B3GNT8, B4GALT1, B4GALT2, B4GALT3, B4GALT4, B4GALT5, B4GALT7, B9D1, B9D2, BAAT, BABAM2, BACC1, BACE1-AS, BAG1,
BAG2, BAG3, BAG4, BAG5, BAIAP2, BAMBI, BANF1, BANP, BAP1, BATF2, BAX, BAZ1A, BAZ1B, BAZ2A, BAZ2B, BBC3, BBIP1, BBLN, BBOF1, BBS1, BBS10, BCAN, BCAP29, BCAP31, BCAS2,
BCAS3, BCAT1, BCCIP, BCDIN3D, BCKDHB, BCL10, BCL2, BCL2L1, BCL2L11, BCL2L12, BCL2L13, BCL2L2, BCL2L2-PABPN1, BCL3, BCL7B, BCL9L, BCLAF1, BCOR, BCS1L, BDNF-AS, BDP1, BEND3, BET1, BET1L, BEX3,
BFAR, BHLHA15, BHLHE40, BICD2, BICDL2, BICDL3P, BICRA, BIN3, BIRC2, BIRC5, BIRC6, BLCAP, BLOC1S2, BLOC1S3, BLOC1S4, BLOC1S5, BLOC1S5-TXNDC5, BLOC1S6, BLTP2, BLTP3A, BLTP3B, BLVRB, BMF, BMI1, BMP2K,
BMP4, BMP8A, BMPR1A, BMS1, BMS1P4, BNIP1, BNIP2, BNIP3, BNIP3L, BOD1L1, BOLA3, BOLA3-DT, BORA, BORCS5, BORCS6, BORCS7, BORCS7-ASMT, BORCS8, BORCS8-MEF2B, BPGM, BPHL, BPIFB2, BPNT2, BPTF, BRAF,
BRAP, BRCA1, BRCA2, BRCC3, BRD1, BRD10, BRD3, BRD3OS, BRD4, BRD8, BRD9, BRF2, BRI3, BRICD5, BRIX1, BRK1, BRMS1L, BROX, BRPF1, BRPF3, BRWD1, BRWD1-AS1, BSCL2, BSDC1, BSG,
BTAF1, BTBD1, BTBD16, BTBD18, BTBD19, BTBD3, BTBD7, BTD, BTF3, BTF3L4, BTG1, BTG2, BTG3, BUB3, BUD13, BUD23, BUD31, BYSL, BZW1, BZW2, C10orf88, C11orf24, C11orf58, C11orf65, C11orf71,
C11orf91, C12orf43, C12orf57, C12orf60, C14orf119, C15orf40, C15orf61, C15orf62, C16orf46, C16orf95, C17orf100, C17orf107, C17orf58, C18orf32, C19orf12, C19orf47, C19orf48P, C19orf53, C19orf73, C1D, C1GALT1, C1GALT1C1, C1orf122, C1orf174, C1orf35,
C1orf50, C1orf52, C1orf53, C1orf56, C1QBP, C1QTNF1, C1QTNF9, C1R, C1RL, C1RL-AS1, C20orf144, C20orf204, C21orf58, C21orf91, C22orf15, C22orf31, C22orf39, C2CD2L, C2CD3, C2CD4C, C2CD4D, C2CD5, C2orf15, C2orf42, C2orf68,
C2orf69, C2orf72, C2orf76, C2orf81, C5orf15, C5orf24, C6orf120, C6orf52, C6orf62, C6orf89, C7orf25, C8G, C8orf44, C8orf44-SGK3, C8orf76, C8orf82, C9orf153, C9orf163, C9orf40, C9orf43, C9orf50, C9orf72, C9orf85, CA13, CA14,
CA5A, CA5BP1, CAAP1, CAB39, CAB39L, CABLES1, CABLES2, CABYR, CACFD1, CACTIN, CACUL1, CACYBP, CAD, CADM1, CADPS2, CAHM, CALCOCO2, CALHM2, CALM1, CALM3, CALML4, CALR, CALU, CAMK1, CAMK2D,
CAMK2N1, CAMKMT, CAMSAP2, CAMSAP3, CAMTA1, CAMTA2, CAND1, CANT1, CANX, CAP1, CAP2, CAPN10, CAPN11, CAPN12, CAPN15, CAPN5, CAPN7, CAPNS1, CAPRIN1, CAPS, CAPZA1, CAPZA2, CAPZB, CARD19, CARD9,
CARF, CARHSP1, CARINH, CARNMT1, CARS2, CASC2, CASC3, CASD1, CASP2, CASP3, CASP4, CASP6, CASP7, CASP9, CASTOR1, CATSPER2P1, CATSPERD, CAVIN1, CBFA2T2, CBFB, CBLB, CBLL1, CBLN3, CBR4, CBX3,
CBX3P2, CBX4, CBX5, CBX8, CC2D1B, CCAR1, CCAR2, CCDC107, CCDC117, CCDC12, CCDC121, CCDC122, CCDC134, CCDC137, CCDC138, CCDC142, CCDC144NL, CCDC148, CCDC157, CCDC163, CCDC167, CCDC170, CCDC18, CCDC186, CCDC24,
CCDC25, CCDC28B, CCDC34, CCDC40, CCDC43, CCDC47, CCDC51, CCDC59, CCDC6, CCDC61, CCDC62, CCDC66, CCDC71, CCDC77, CCDC78, CCDC85B, CCDC87, CCDC88A, CCDC9, CCDC90B, CCDC92, CCDC93, CCDC97, CCDC9B, CCL15,
CCL16, CCL27, CCNA2, CCNB1IP1, CCNB2, CCNC, CCND1, CCND3, CCNDBP1, CCNG1, CCNH, CCNI, CCNJ, CCNK, CCNL2, CCNP, CCNT1, CCNT2, CCNYL1, CCP110, CCS, CCSAP, CCSER2, CCT2, CCT3,
CCT4, CCT5, CCT6A, CCT6A2P, CCT6B, CCT7, CCT8, CD151, CD164, CD2AP, CD2BP2, CD302, CD320, CD46, CD55, CD58, CD59, CD63, CD74, CD79A, CDADC1, CDAN1, CDC123, CDC14A, CDC14B,
CDC20, CDC23, CDC26, CDC27, CDC34, CDC37, CDC37L1, CDC42, CDC42BPA, CDC42EP1, CDC42SE1, CDC42SE2, CDC50A, CDC6, CDC73, CDCA3, CDCA5, CDH24, CDHR2, CDHR5, CDIP1, CDIPT, CDK1, CDK10, CDK11A,
CDK11B, CDK13, CDK16, CDK19, CDK2AP2, CDK4, CDK5R1, CDK5RAP1, CDK5RAP2, CDK5RAP3, CDK6, CDK7, CDK9, CDKL3, CDKN1A, CDKN1B, CDKN2AIP, CDKN2C, CDKN2D, CDKN3, CDNF, CDPF1, CDR2, CDRT4, CDS2,
CDT1, CDV3, CEACAM19, CEBPA, CEBPB, CEBPD, CEBPG, CEBPZ, CELF6, CELSR3, CEMIP2, CEMP1, CENPA, CENPC, CENPF, CENPK, CENPL, CENPN, CENPO, CENPP, CENPT, CENPV, CENPW, CEP170, CEP192,
CEP20, CEP250, CEP350, CEP57, CEP57L1, CEP63, CEP68, CEP70, CEP76, CEP83, CEP85, CEP89, CEPT1, CERS2, CERS4, CERS5, CERS6, CERT1, CES1, CES2, CETN3, CFAP119, CFAP126, CFAP141, CFAP184,
CFAP20, CFAP210, CFAP251, CFAP298, CFAP410, CFAP43, CFAP53, CFAP68, CFAP69, CFAP70, CFAP97, CFAP97D1, CFDP1, CFL1, CFL1P1, CFL2, CFLAR, CGREF1, CHAC2, CHAD, CHADL, CHAF1B, CHCHD1, CHCHD10, CHCHD2,
CHCHD5, CHCHD7, CHD1L, CHD2, CHD8, CHD9, CHDH, CHEK1, CHERP, CHIC2, CHKA, CHLSN, CHM, CHML, CHMP1B, CHMP2B, CHMP3, CHMP4A, CHMP4C, CHMP5, CHN2, CHP1, CHPF, CHPF2, CHPT1,
CHRAC1, CHRD, CHRNB1, CHRNE, CHRNG, CHST13, CHST15, CHST3, CHTF8, CHTOP, CHUK, CHURC1, CHURC1-FNTB, CIAO1, CIAO2B, CIAPIN1, CIB1, CIC, CIDEB, CILK1, CILP2, CIMAP1C, CIMIP2B, CIP2A, CIRSR,
CISD1, CISD2, CISD3, CITED2, CITED4, CKAP2, CKAP2L, CKAP5, CKLF, CKLF-CMTM1, CKMT2, CKS1B, CKS2, CLASP1, CLASRP, CLCC1, CLCN2, CLCN3, CLCN6, CLCN7, CLDN12, CLDN20, CLDN22, CLDN24, CLDN4,
CLDND2, CLEC10A, CLEC16A, CLEC3B, CLGN, CLHC1, CLIC3, CLIC4, CLINT1, CLK1, CLK2, CLK4, CLN5, CLN8, CLNS1A, CLOCK, CLP1, CLPTM1, CLPTM1L, CLPX, CLSTN3, CLTA, CLTB, CLTC, CLTCL1,
CLU, CLUH, CLUHP3, CMC2, CMC4, CMIP, CMPK1, CMTM3, CMTM6, CMTM7, CMTM8, CMTR1, CMTR2, CNBP, CNDP2, CNIH1, CNIH2, CNKSR3, CNN2, CNN3, CNNM2, CNNM3, CNNM4, CNOT1, CNOT11,
CNOT12, CNOT2, CNOT3, CNOT4, CNOT6L, CNOT7, CNOT8, CNOT9, CNP, CNPPD1, CNPY2, CNST, CNTF, COA1, COA4, COA5, COA6, COA7, COA8, COASY, COBL, COBLL1, COCH, COG1, COG2,
COG3, COG4, COG5, COG7, COG8, COIL, COL18A1, COL18A1-AS1, COL27A1, COL6A4P1, COL7A1, COL9A2, COL9A3, COMMD10, COMMD3, COMMD3-BMI1, COMTD1, COP1, COPA, COPB1, COPB2, COPE, COPG1, COPS2, COPS3,
COPS4, COPS8, COPS9, COQ10A, COQ10B, COQ2, COQ3, COQ4, COQ6, COQ7, COQ8A, COQ8B, COQ9, CORIN, CORO1B, CORO1C, CORT, COX10, COX11, COX14, COX15, COX16, COX18, COX19, COX4I1,
COX5A, COX5B, COX6B1, COX6B2, COX6C, COX7A1, COX7A2, COX7A2L, COX7C, COX8A, COXFA4, CP, CPAP, CPD, CPE, CPEB2, CPEB3, CPEB4, CPLANE2, CPLX4, CPNE1, CPNE9, CPPED1, CPQ, CPS1,
CPSF1, CPSF2, CPSF3, CPSF4, CPSF4L, CPSF6, CPSF7, CPT1C, CPT2, CPTP, CRACR2B, CRADD, CRAT, CRBN, CRCP, CREB1, CREB3, CREB3L2, CREB3L4, CREBBP, CREBZF, CRELD1, CREM, CRIM1, CRIP1,
CRIP2, CRIPT, CRK, CRKL, CRLS1, CROCCP2, CROT, CRPPA, CRTAP, CRTC1, CRTC2, CRY1, CRY2, CRYAA, CRYBG1, CRYL1, CRYZ, CRYZL1, CS, CSDE1, CSE1L, CSKMT, CSNK1A1, CSNK1D, CSNK1G1,
CSNK1G3, CSNK2A1, CSPG5, CSPP1, CSRNP1, CSRNP2, CSRP1, CST3, CST7, CSTB, CSTF1, CSTF3, CTBP1, CTBP1-DT, CTBS, CTDNEP1, CTDP1, CTDSP1, CTDSP2, CTDSPL, CTDSPL2, CTH, CTNNA1, CTNNAL1, CTNNB1,
CTNNBIP1, CTNND1, CTNS, CTPS1, CTR9, CTRB2, CTRL, CTSA, CTSB, CTSC, CTSD, CTSH, CTSK, CTTN, CTTNBP2NL, CTU2, CTXN1, CUEDC2, CUL1, CUL3, CUL4A, CUL5, CUL7, CUL9, CUTA,
CUTC, CWC15, CWC22, CWC25, CWF19L1, CX3CL1, CXADR, CXorf38, CYB561A3, CYB561D1, CYB5A, CYB5B, CYB5D1, CYB5D2, CYB5R2, CYB5R3, CYB5R4, CYB5R5, CYBA, CYBC1, CYC1, CYCS, CYFIP1, CYP1A1, CYP20A1,
CYP27A1, CYP27B1, CYP2W1, CYP4F12, CYP4F2, CYP51A1, CYRIB, CYSRT1, CYSTM1, CYTH1, CYTH2, CZIB, D2HGDH, DAAM1, DAD1, DAG1, DAGLA, DAGLB, DALRD3, DANCR, DAP, DAP3, DAPK3, DARS1, DARS2,
DAZAP2, DBF4, DBI, DBIL5P, DBP, DBT, DCAF1, DCAF10, DCAF11, DCAF12, DCAF13, DCAF15, DCAF17, DCAF4, DCAF5, DCAF6, DCAF7, DCAF8, DCAKD, DCBLD1, DCDC1, DCK, DCLRE1A, DCLRE1B, DCLRE1C,
DCP1A, DCP1B, DCP2, DCPH1, DCPS, DCTD, DCTN2, DCTN4, DCTN5, DCTN6, DCUN1D2, DCUN1D3, DCUN1D5, DCXR, DDA1, DDAH1, DDAH2, DDB1, DDHD1, DDHD2, DDI2, DDIAS, DDIT3, DDIT4, DDOST,
DDRGK1, DDX1, DDX10, DDX11L2, DDX17, DDX18, DDX19A, DDX19B, DDX20, DDX21, DDX23, DDX24, DDX27, DDX28, DDX31, DDX39A, DDX39B, DDX3X, DDX3Y, DDX41, DDX42, DDX46, DDX49, DDX50, DDX51,
DDX52, DDX54, DDX55, DDX56, DDX59, DDX6, DEAF1, DECR1, DECR2, DEDD2, DEF6, DELE1, DEMA1, DENND10, DENND10P1, DENND1A, DENND4A, DENND4B, DENND5A, DENND5B, DENND6A, DEPDC1B, DEPDC4, DEPDC5, DERL1,
DERL2, DERL3, DESI1, DESI2, DEXI, DGAT1, DGCR2, DGCR8, DGKE, DGKI, DGLUCY, DGUOK, DHCR24, DHDDS, DHDH, DHFR, DHFR2, DHODH, DHPS, DHRS1, DHRS11, DHRS12, DHRS13, DHRS3, DHRS7,
DHRSX, DHTKD1, DHX15, DHX29, DHX30, DHX32, DHX33, DHX35, DHX38, DHX58, DHX9, DIABLO, DIAPH1, DIAPH3, DICER1, DICER1-AS1, DIDO1, DIMT1, DIP2A, DIP2C-AS1, DIPK2A, DIS3, DIS3L2, DKC1, DLAT,
DLD, DLEU1, DLEU2, DLG1, DLG2, DLG4, DLK2, DLST, DLX6, DMAC2, DMAC2L, DMAP1, DMPK, DMTF1, DNA2, DNAAF10, DNAAF2, DNAAF5, DNAAF8, DNAH1, DNAH14, DNAI1, DNAI4, DNAI7, DNAJA1,
DNAJA2, DNAJA3, DNAJB1, DNAJB11, DNAJB12, DNAJB14, DNAJB3P, DNAJB4, DNAJB9, DNAJC1, DNAJC10, DNAJC11, DNAJC13, DNAJC14, DNAJC15, DNAJC18, DNAJC19, DNAJC2, DNAJC21, DNAJC22, DNAJC24, DNAJC25, DNAJC25-GNG10, DNAJC27, DNAJC27-AS1,
DNAJC3, DNAJC30, DNAJC5, DNAJC8, DNAJC9, DNAJC9-AS1, DNASE1, DNASE1L2, DND1, DNHD1, DNLZ, DNM1L, DNMT1, DNMT3L, DNPEP, DNTTIP2, DOCK4, DOCK7, DOK3, DOLK, DOLPP1, DONSON, DORIP1, DPAGT1, DPCD,
DPEP2, DPH1, DPH2, DPH3, DPH6, DPH7, DPM1, DPM2, DPM3, DPP3, DPP4, DPP8, DPY19L3, DPY19L4, DPY30, DQX1, DR1, DRAM1, DRAM2, DRC1, DRC10, DRC5, DRC8, DRD4, DRD5,
DRG1, DRG2, DSC2, DSCAML1, DSCC1, DSCR9, DSE, DSG2, DSN1, DSP, DSTN, DSTYK, DTD1, DTD2, DTL, DTNA, DTNB, DTWD1, DTWD2, DTYMK, DUS1L, DUS2, DUS3L, DUS4L, DUSP10,
DUSP12, DUSP14, DUSP16, DUSP28, DUSP3, DVL2, DVL3, DXO, DYNC1H1, DYNC1LI1, DYNC1LI2, DYNC2I1, DYNLL1, DYNLL2, DYNLRB1, DYNLT1, DYNLT2, DYNLT4, DYRK1A, DYRK1B, DYRK2, DZANK1, DZIP3, E2F3, E2F5,
E2F6, E4F1, EAPP, EARS2, EBAG9, EBLN2, EBP, EBPL, ECD, ECE2, ECH1, ECHDC2, ECI1, ECI2, ECPAS, ECSIT, EDC3, EDC4, EDEM1, EDEM3, EDF1, EDRF1, EEA1, EED, EEF1A1,
EEF1AKMT1, EEF1AKMT2, EEF1AKMT3, EEF1B2, EEF1D, EEF1E1, EEF1E1-BLOC1S5, EEF1G, EEF2K, EEF2KMT, EEFSEC, EFCAB11, EFCAB13, EFCAB14, EFCAB7, EFEMP2, EFL1, EFNA1, EFR3A, EGLN1, EGLN2, EGR1, EHD1, EHD4, EHMT1,
EI24, EID2B, EIF1AD, EIF1AX, EIF1AY, EIF1B, EIF2A, EIF2AK1, EIF2AK3, EIF2B1, EIF2B2, EIF2B3, EIF2B4, EIF2S1, EIF2S2, EIF3A, EIF3B, EIF3D, EIF3E, EIF3G, EIF3H, EIF3I, EIF3J, EIF3L, EIF3M,
EIF4B, EIF4E, EIF4E2, EIF4EBP1, EIF4EBP2, EIF4EBP3, EIF4ENIF1, EIF4G1, EIF4G2, EIF4G3, EIF4H, EIF5, EIF5A, EIF5B, EIF6, EIPR1, ELAC1, ELF1, ELF3, ELK1, ELK4, ELL, ELL2, ELL3, ELMO2,
ELMO3, ELMOD2, ELMOD3, ELOB, ELOC, ELOF1, ELOVL6, ELP1, ELP2, ELP3, ELP4, ELP5, EMC1, EMC2, EMC3, EMC4, EMC6, EMC7, EMC8, EMC9, EMD, EME1, EME2, EMG1, EML3,
EMP2, EMSY, ENAH, ENC1, ENDOG, ENDOV, ENGASE, ENKUR, ENO1, ENO1-AS1, ENO2, ENOSF1, ENOX2, ENSA, ENTPD3-AS1, ENTPD4, ENTPD5, ENTPD6, ENTPD7, ENTPD8, ENTR1, ENY2, EOGT, EOLA1, EOLA2,
EP300, EP400, EP400P1, EPAS1, EPB41L4B, EPB41L5, EPC1, EPC2, EPCAM, EPCIP-AS1, EPDR1, EPG5, EPHA1, EPHA2, EPHX2, EPHX3, EPM2A, EPM2AIP1, EPN1, EPOP, EPPK1, EPRS1, EPS15, EPS8, EPS8L2,
ERAP1, ERBB3, ERBIN, ERC1, ERCC1, ERCC2, ERCC3, ERCC4, ERCC5, ERCC6L, ERCC8, ERG28, ERGIC1, ERGIC3, ERH, ERI2, ERICH1, ERICH6, ERLEC1, ERLIN1, ERLIN2, ERLN, ERMAP, ERMARD, ERMP1,
ERN1, ERO1A, ERP29, ERP44, ERRFI1, ERV3-1, ESAM, ESCO1, ESCO2, ESD, ESF1, ESPNL, ESRP2, ESRRA, ESYT1, ESYT2, ETAA1, ETF1, ETFA, ETFB, ETFRF1, ETHE1, ETNK1, ETS2, ETV2,
ETV3, ETV4, ETV5, ETV6, EVA1B, EXD1, EXD2, EXOC2, EXOC3L4, EXOC4, EXOC5, EXOC6B, EXOC7, EXOC8, EXOG, EXOSC1, EXOSC10, EXOSC2, EXOSC3, EXOSC4, EXOSC6, EXOSC8, EXOSC9, EXT1, EXTL2,
EYA3, EZH1, EZH2, EZR, F10, F11R, F2, F5, F7, FAAP100, FAAP24, FABP5, FABP5P3, FADD, FADS1, FAF2, FAHD1, FAHD2A, FAIM, FAM111A, FAM114A1, FAM114A2, FAM117A, FAM120B, FAM120C,
FAM131A, FAM133B, FAM13A-AS1, FAM13B, FAM149B1, FAM151B, FAM161B, FAM162A, FAM168B, FAM169A, FAM174A, FAM177A1, FAM180B, FAM194C, FAM209A, FAM216A, FAM219A, FAM219B, FAM220A, FAM222A, FAM227B, FAM241A, FAM32A, FAM3A, FAM3C,
FAM53B, FAM53C, FAM76B, FAM86C1P, FAM86DP, FAM86EP, FAM8A1, FAM91A1, FAN1, FANCA, FANCB, FANCC, FANCF, FANCG, FANCM, FARP1, FARP2, FARS2, FARSA, FASN, FASTK, FASTKD3, FASTKD4, FASTKD5, FAT1,
FAU, FBF1, FBH1, FBL, FBLL1, FBRS, FBXL12, FBXL13, FBXL14, FBXL15, FBXL17, FBXL18, FBXL19, FBXL19-AS1, FBXL20, FBXL22, FBXL3, FBXL4, FBXL5, FBXL9P, FBXO11, FBXO15, FBXO2, FBXO21, FBXO22,
FBXO24, FBXO28, FBXO30, FBXO31, FBXO33, FBXO34, FBXO36, FBXO38, FBXO4, FBXO44, FBXO45, FBXO46, FBXO5, FBXO6, FBXO7, FBXW11, FBXW2, FBXW5, FBXW7, FBXW8, FBXW9, FCER1G, FCF1, FCHO2, FCHSD2,
FDFT1, FDPS, FDX1, FDX2, FDXACB1, FDXR, FECH, FEM1A, FEM1B, FEM1C, FEN1, FER, FERMT1, FERMT2, FERMT3, FGA, FGD6, FGF18, FGFR1OP2, FGFR3, FGFR4, FGG, FGGY, FGL1, FH,
FHIP1A, FHIP1B, FHOD1, FIBP, FICD, FIGN, FIS1, FIZ1, FKBP14, FKBP15, FKBP1B, FKBP2, FKBP3, FKBP9, FKBPL, FKSG29, FKTN, FLCN, FLII, FLJ13224, FLJ21408, FLJ23867, FLJ30679, FLJ37035, FLJ42351,
FLJ42393, FLNB, FLOT2, FLVCR1, FLVCR1-DT, FLVCR2, FLYWCH2, FMC1, FN1, FNBP1, FNBP4, FNDC11, FNDC3A, FNDC3B, FNDC4, FNDC8, FNIP1, FNTA, FNTB, FOS, FOSB, FOSL1, FOSL2, FOXA1, FOXA2,
FOXA3, FOXJ3, FOXK2, FOXM1, FOXN2, FOXO3, FOXP1, FOXQ1, FOXRED2, FPGS, FRA10AC1, FRAS1, FRAT1, FRAT2, FREY1, FRG1, FRS2, FSAF1, FSCN1, FST, FTCD, FTCDNL1, FTH1, FTL, FTSJ3,
FTX, FUBP1, FUBP3, FUCA2, FUNDC2, FUS, FUT2BP, FUT5, FUT8, FXN, FXR1, FYB2, FYRD1, FZD4, FZD5, FZD6, FZR1, G2E3, G3BP1, G3BP2, G6PC1, G6PD, GAB1, GAB2, GABARAP,
GABARAPL1, GABARAPL2, GABPA, GABPB1, GABPB1-IT1, GABRE, GADD45B, GADD45GIP1, GAK, GAL3ST2, GALE, GALK2, GALNS, GALNT1, GALNT4, GALR2, GALR3, GAMT, GAN, GANAB, GANC, GAPDH, GAPVD1, GAREM1, GARIN1A,
GARIN4, GARS1, GART, GAS2, GAS5, GATA2, GATA4, GATAD1, GATB, GATC, GATD1, GATD3, GBA1LP, GBE1, GBF1, GCA, GCAT, GCC1, GCC2, GCDH, GCFC2, GCH1, GCHFR, GCLC, GCLM,
GCN1, GCNA, GDAP2, GDE1, GDF15, GDF7, GDI2, GDPGP1, GEMIN2, GEMIN4, GEMIN5, GEMIN7, GEMIN8, GEMIN8P4, GEN1, GET1, GET3, GET4, GFER, GFI1, GFM2, GFOD2, GFPT1, GFUS, GGA1,
GGA2, GGA3, GGCT, GGCX, GGH, GGN, GGNBP2, GGPS1, GGT1, GHITM, GHRL, GHRLOS, GID8, GIGYF2, GIN1, GINS3, GJC2, GK, GLA, GLB1L, GLCCI1, GLDC, GLE1, GLG1, GLI4,
GLMN, GLO1, GLOD4, GLRX, GLRX2, GLRX3, GLRX5, GLS, GLT8D1, GLTPD2, GLUD1, GLUL, GLYCTK, GLYR1, GMCL1, GMDS, GMEB2, GMIP, GMNN, GMPPB, GMPR2, GMPS, GNA12, GNA13, GNAI2,
GNAI3, GNAO1-AS1, GNAT2, GNAZ, GNB1L, GNG3, GNG4, GNG5, GNL3, GNMT, GNPAT, GNPDA1, GNPDA2, GNPNAT1, GNPTG, GNRH2, GNRHR2, GOLGA1, GOLGA2, GOLGA4, GOLGA5, GOLGA8B, GOLGB1, GOLPH3, GOLT1B,
GON4L, GON7, GOPC, GORAB, GORASP1, GORASP2, GOSR1, GOSR2, GOT1, GOT2, GP6, GPAA1, GPALPP1, GPAM, GPAT4, GPATCH11, GPATCH2L, GPATCH8, GPBAR1, GPBP1, GPBP1L1, GPC6, GPCPD1, GPD1, GPER1,
GPHN, GPHRB, GPI, GPKOW, GPN1, GPN2, GPN3, GPR107, GPR137C, GPR151, GPR162, GPR21, GPR3, GPR35, GPR62, GPR75, GPR75-ASB3, GPR83, GPRC5C, GPS1, GPS2, GPT, GPT2, GPX1, GPX2,
GPX3, GPX4, GRAMD2A, GRB7, GRHPR, GRIN2C, GRIN3B, GRK5, GRK6, GRN, GRPEL1, GRSF1, GRWD1, GSAP, GSDMB, GSDMD, GSE1, GSK3A, GSK3B, GSPT1, GSR, GSS, GSTCD, GSTK1, GSTO1,
GSTO2, GSTT1, GSTZ1, GTF2A1, GTF2A2, GTF2B, GTF2E1, GTF2E2, GTF2H1, GTF2H3, GTF2H5, GTF2I, GTF2IRD1, GTF2IRD2B, GTF3A, GTF3C1, GTF3C2, GTF3C4, GTF3C5, GTF3C6, GTPBP1, GTPBP10, GTPBP2, GTPBP4, GTPBP6,
GTPBP8, GTSE1, GTSE1-DT, GUCD1, GUF1, GUK1, GUSBP5, GXYLT1, GYG1, GYS1, GZMM, H1-2, H1-5, H1-6, H2AC11, H2AC12, H2AC13, H2AC14, H2AC15, H2AC17, H2AC18, H2AC20, H2AC21, H2AC4, H2AC6,
H2AC7, H2AC8, H2AJ, H2AX, H2AZ1, H2AZ2, H2BC11, H2BC12, H2BC13, H2BC14, H2BC15, H2BC17, H2BC20P, H2BC21, H2BC3, H2BC4, H2BC5, H2BC7, H2BC8, H3-3A, H3C10, H3C2, H3C3, H3C4, H3C6,
H3P6, H4C11, H4C12, H4C16, H4C2, H4C3, H4C4, H4C5, H6PD, HAAO, HABP4, HACD1, HACD2, HACL1, HACL2, HADH, HADHA, HADHB, HAGH, HAGHL, HAMP, HAPSTR1, HARBI1, HARS1, HARS2,
HAUS2, HAUS3, HAUS4, HAUS6, HAX1, HBA1, HBP1, HBQ1, HCCS, HCFC1, HCFC1R1, HCG18, HCG25, HCLS1, HCN2, HDAC11, HDAC4, HDAC5, HDAC6, HDGF, HDHD2, HDLBP, HEATR1, HEATR3, HEATR5A,
HEATR5B, HEATR6, HEBP1, HECTD1, HECTD2, HECTD3, HEG1, HELLS, HELQ, HELZ, HEMK2, HEPN1, HERC1, HERC4, HERPUD1, HERPUD2, HES1, HES4, HES6, HEXA, HEXA-AS1, HEXB, HEXD, HEXIM1, HEXIM2,
HGFAC, HGSNAT, HHEX, HHIPL2, HIBADH, HIF1A, HIF1A-AS2, HIGD1A, HIGD1B, HIGD2A, HIKESHI, HINFP, HINT1, HINT2, HIPK1, HIPK2, HIPK3, HIRA, HIRIP3, HIVEP1, HIVEP2, HK3, HLA-E, HLF, HM13,
HMBOX1, HMBS, HMCES, HMG20A, HMGB1, HMGB2, HMGCL, HMGCR, HMGCS1, HMGN1, HMGN2, HMGXB3, HMGXB4, HMMR, HMOX1, HNF1A, HNF4A, HNMT, HNRNPA0, HNRNPA1, HNRNPA1P10, HNRNPA2B1, HNRNPA3, HNRNPAB, HNRNPC,
HNRNPD, HNRNPDL, HNRNPF, HNRNPH1, HNRNPH2, HNRNPH3, HNRNPK, HNRNPL, HNRNPLL, HNRNPM, HNRNPR, HNRNPU, HNRNPUL1, HNRNPUL2, HNRNPUL2-BSCL2, HOMER1, HOOK3, HOXA4, HP1BP3, HPD, HPN, HPS1, HPS3, HPS4, HPS5,
HS1BP3, HS2ST1, HS3ST3B1, HS6ST1, HSBP1, HSBP1L1, HSD11B1L, HSD11B2, HSD17B1, HSD17B12, HSD17B4, HSD3B7, HSDL2, HSF2, HSF2BP, HSH2D, HSP90AA1, HSP90B1, HSPA13, HSPA14, HSPA1L, HSPA4, HSPA4L, HSPA5, HSPA9,
HSPB6, HSPB9, HSPG2, HSPH1, HTR2B, HTR7P1, HTRA2, HTT, HTT-AS, HULC, HUS1, HYAL2, HYAL3, HYCC1, HYKK, HYOU1, HYPK, IAH1, IARS1, IBA57, IBTK, ICA1L, ICAM1, ICAM4, ICE1,
ICE2, ICOSLG, ID1, ID2, ID3, IDE, IDH1, IDH2, IDH3B, IDI1, IDI2, IDI2-AS1, IDNK, IDUA, IER2, IER3, IER3IP1, IER5, IER5L, IFFO1, IFI27L1, IFI30, IFI35, IFITM10, IFNAR1,
IFNGR1, IFRD2, IFT140, IFT172, IFT20, IFT46, IFT70B, IFT74, IFT88, IGF2BP1, IGF2BP2, IGF2BP2-AS1, IGF2BP3, IGF2R, IGFALS, IGHMBP2, IGSF23, IK, IKBIP, IKBKG, IKZF5, IL10RB, IL11RA, IL13RA1, IL17C

Set: POLR2AphosphoS2_HepG2_hg19_1
